# CELL PERIPHERY

Organism: Homo sapiens
Source: Enrichr library COMPARTMENTS Curated 2025
Set type: proteins located in a subcellular compartment
Resource: https://compartments.jensenlab.org/Search

Genes (999):
PLSCR3, ATP5F1A, IFNAR1, CCNYL1, EREG, KCNN2, DPEP1, YAP1, RHEX, ACSL4, KCNH1, RAB11A, TRABD2B, RHBDL2, APPL1, SLC23A1, PRKAR2B, OR10T2, TTYH2, CCBE1, RAB35, AJUBA, FBXL15, CASP8, KCNJ18,
SLC35G1, CMTM6, GPR15, RAP2B, OR5B17, ANKRD13B, RACGAP1, LRP12, OR14A16, CA2, OR5AS1, GPR37L1, SCNN1B, INPP5K, TLCD1, SUCNR1, MAP7, FZD5, PVRIG, AMHR2, XKR8, CD72, ZACN, IGF1, HMOX2,
LRRC26, SLC51B, GPR135, ANO8, MAGI2, MVB12B, HYAL2, P2RX7, TREH, FAM171A1, LILRA4, CYTH3, OR9K2, MINAR1, STIMATE, CDK14, TRPM7, SH3YL1, IVL, AJAP1, CYP4F2, LPXN, CD82, HAS3, PTGIS,
KLHDC8B, COCH, KIF18A, FXYD5, CPO, USP6NL, LYZL6, SLC22A9, ATP6V1G1, OR5P2, SLC2A7, MCC, TAAR8, GOT2, SCN3A, FFAR1, OR5K2, KCNK3, DDX18, HAS2, ANO7, SLC5A5, SPINK5, CDHR5, ATP6V0A1,
CPNE7, CALM1, CHRM2, CD160, NOTCH2, STOML2, SNED1, HLA-DMB, LONP1, CNRIP1, OR8D4, LPAR1, ALCAM, ANG, TM4SF5, TMPRSS6, GPR153, DUOXA2, OR8J3, PLEKHA1, OR6C2, DCBLD2, KCNQ2, GPR55, OR5L1,
WNT2, SCAMP5, OR6C70, OR13G1, CYP4A11, PROKR2, NRG3, DPP4, MAP2K2, TSPAN4, SLC22A7, ENTPD6, GLP1R, STAU1, TRPM8, FGF10, KIAA0319, PIK3C2A, PKHD1, CSTA, FFAR3, OR5T3, GGT7, OPN4, CD6,
MAPKAP1, ITCH, SLC22A1, ATP11C, RFFL, ADCY2, OR11L1, STXBP3, AQP5, RALB, SLC12A3, P2RX4, ALPL, SLC52A3, CD63, PSEN1, OR8U1, STK10, SLC44A2, CDC42SE2, GPR141, OCRL, SUSD3, LCP2, ZG16B,
HCN1, SLC6A5, DCUN1D3, SLC19A2, SLC9A7, CNFN, CD4, PRSS8, TMEM150A, RAP2C, MYOC, TNFRSF25, USP12, PTGER3, RHBG, POPDC2, OR4E1, TTYH1, EPHB3, OR5H2, OR6K6, OR11G2, GSK3B, ADAP2, SLC31A2,
GPR143, S100A12, SIGLEC10, RAB11FIP3, KCNMB4, OR9A4, VSIR, CHRNA9, NME1, TNFRSF21, SOD3, CYSRT1, FZD7, ARRDC1, OR8H1, BAIAP3, ADGRL3, OR5C1, PLP2, VDAC1, GPR35, NHS, EPHA2, OR14K1, OPN3,
FZD4, OR8G1, STXBP1, PTGFR, OPN1SW, RAB11FIP2, ENTREP1, GIPC1, PTPN22, OR5A1, ZC4H2, TMEM123, FAM107A, S100P, PMPCB, PLCE1, SDCBP2, ADCY1, MEP1A, RNF34, F2RL1, DCTN1, HLA-DRB1, TSHR, MAL2,
NALCN, MFAP3L, SLC39A10, PSD4, MASTL, PLXDC1, RICTOR, FGF1, SHB, RHPN2, TSPAN14, HPN, OR5AC2, MTFR1, SYNE2, HTR1D, ATP10A, ENDOU, C5, ZNRF2, KIR2DS2, ALG10B, TCAF1, FSHR, KCTD7,
NPRL2, SLC22A17, OR1K1, FGFR3, OPRD1, SEPHS1, SLC47A2, TMEM117, SNX5, CAVIN4, TSPAN33, TSPAN9, RHBDF2, FGFR2, ANO9, P2RX1, GPSM2, KIRREL1, KCNT2, CPNE3, VPS4A, CD70, OR11H12, PLLP, AGTR1,
NEURL1, ADRB2, FCMR, OR5A2, FRS2, PTPN7, CALCRL, PRKAR1A, PHB2, PTPRE, HLA-DOB, PAFAH1B1, OR6K3, SLA2, CLDN6, AOC1, BSG, EMP3, CD48, GRK5, TESC, DES, TMIGD1, OR5AK2, CFLAR,
ARRDC2, DAPK1, ZNRF3, STIM2, OR5H14, TM4SF1, NKG7, CD52, SCN4B, ITPR3, SLC51A, CCDC32, CDC42, ATP8B1, KITLG, GSN, PARM1, OR5H1, ADAMTS9, MIGA2, ACSL6, CNST, GZMB, KCNJ1, LCE1D,
HVCN1, VAPA, KCNQ5, NSF, CLDN12, ADIPOR1, MEN1, CLDN7, TNFSF15, P2RX2, RAB21, GJA8, SUMO1, VPS28, LMBR1L, SLC44A4, CRISP3, TRABD2A, TRPV3, SLC30A10, CELSR3, FFAR2, PJA2, STEAP1, OR6T1,
KCNK13, OR5M3, MYMK, ADI1, CLDN9, SLC46A2, AKAP7, LRPAP1, USP6, OR6K2, PTPRCAP, PACC1, TMPRSS11B, ABCD4, RIGI, CMKLR1, GJB2, EPHB4, SLC39A9, SLC50A1, DIRAS1, OR5M1, MAPRE1, PXMP2, MARCHF2,
OR1G1, KDR, BEST4, CRACR2A, PDYN, CARMIL2, PRTN3, ARHGAP25, OR5T1, SNF8, GPSM1, TAAR5, MYO9B, EVPL, ADGRG6, MARK3, STRN3, VN1R1, CDHR2, GCGR, TMEM65, OR6C1, RALA, VN1R2, OR8B4,
DAPP1, CDC42EP2, LMAN2, CRHR1, SLC44A1, CARMIL3, GNAO1, RHOB, DNER, TENM4, CHI3L1, PPIL2, CABP2, AOC2, PDZD11, OPN5, TRPV6, OR2AP1, RFTN1, ALOX12, LRRC8A, MFAP1, OR5T2, OR6X1, ZG16,
IMPG2, LRRC8C, C1QTNF1, LAMB4, APP, ATP5F1B, MMP14, OR5D13, IFITM3, MMP11, DUSP3, PRSS2, FCGR3B, PTPRZ1, EPHA5, OR5M9, CCDC78, CALY, MYH10, GSDME, UNC5C, OR2AT4, OR5J2, ARHGEF2, RHCG,
CUL3, PHLDA3, VTCN1, PICK1, LRRC70, PHB1, OR8B2, HTR2C, ATP5PO, PRCD, DYNAP, NTRK1, OR6M1, MMP12, SLC39A1, LILRA2, TMEM63A, BACE2, ATP6V1G3, SLC22A6, CATIP, CARMIL1, PFN1, CFAP410, ANO4,
SNX27, CALM2, TBC1D10B, OR8I2, AOC3, SLC41A2, GGT1, UNC80, CYTH2, ABCA1, SLC7A11, GNGT2, SLC4A1, MFSD2B, CCNY, OR9Q1, NPSR1, SLC35G2, OR14I1, NECAB2, ARC, NOTCH4, LANCL2, S1PR3, TAX1BP3,
ACP3, EEF1A1, OR2A4, TSPAN1, CFTR, CAPN1, ABCG4, OR9I1, NPC1, GJA3, GABRB1, SLC22A15, LPAR6, HLA-DMA, OR9G4, ORAI2, CD164, CD5, ALK, NEU3, RNF43, MTOR, EDNRB, SLC22A13, DDX3X,
PRKCH, OR8J1, CALM3, OR6J1, AKAP13, NINJ1, SAPCD2, ADCY9, VAMP8, OR6C4, ENPP6, ATP11A, OR5M10, MARCHF1, FSCN1, OR6C76, SLC4A4, SLC52A2, HTR6, PTP4A2, HCRTR1, DIRAS2, CACNB4, SYTL2, OR5M11,
SCIMP, PLSCR4, RPS3, OR6S1, CNGA3, PI4K2B, TNIK, APCDD1, SNCAIP, WWC1, EIF2B1, OR5W2, PTPN13, ARFIP2, LYPLA1, FPR2, PLPP5, RNF103-CHMP3, CCDC88A, SEMA4D, SNCA, FAM174B, TGM3, SLC68A1, LPP,
GNAI1, OR11H1, ADRB1, OR5K4, APLNR, ZFYVE19, GPR183, PLXNB1, CLIC3, PGAP6, CARD14, PRSS55, XK, KCNQ3, LGR4, SCUBE1, ESYT3, ANKRD27, SSH1, OR6V1, MARVELD2, KCNMB3, FLVCR2, KLRF2, PIP4K2A,
KCNS1, ANKRD45, OR5D18, TINAG, TMED7-TICAM2, SPATA13, TRPM6, NOD2, GLUL, SNX4, MGRN1, SLC14A2, ARHGEF39, UBQLN1, MYO5B, OR8U3, PIP4K2B, EPHA1, OR13A1, SLC10A7, PI4KA, SLC2A9, SCN4A, CHP2, STIM1,
SLC6A4, GPR20, IGSF23, EMP1, OR10K1, HTR7, RPSA, CD55, OR5D16, SLC5A7, KCNK9, DOCK5, ACSBG1, CLN3, NALF1, RAB11FIP4, CCDC25, PTP4A1, PIK3C2B, IFNL1, MYADM, ITM2B, TBC1D10A, ARRDC3, TMEM119,
CA9, FLT3LG, GRN, STRA6, CGAS, TMEM97, LRRC8B, SCNN1A, OTOP1, SLC36A2, TRIP10, CD28, ESR1, SLC26A8, LY96, PRKG1, S1PR2, OR5B12, ORAI1, OR10J5, TSPAN15, OR5H15, OR5I1, DGKD, OPTC,
UNC79, SLC52A1, TMEM67, TRO, AQP11, ADORA2A, TRPV2, CLDN17, C2CD5, CLASP2, LIPH, SPRR1A, STAB1, SCN2B, OR10K2, BTC, LRRC8D, MRC1, S1PR1, LYVE1, SPOCK2, HTR2A, SLC46A1, DGKQ, ANO5,
SLC2A11, OR5H6, CACNA1F, RIN1, CLDN11, VPS37B, FGFR1, BCAP31, VAMP7, SORL1, IFITM1, TMEM150C, TMEM120A, GPR26, PNPLA2, ESAM, GPR78, OR4M1, LIMS1, TMEM100, SLC16A9, OR51E2, DCST1, FGFR4, OR8H2,
MYL12B, SLITRK6, ACTR1A, CERK, LPO, HRAS, VN1R4, OR12D2, SMPD1, GRM6, GAREM1, OR9A2, SLC9A8, SLC16A11, CEP85, TRPM2, OR5F1, HTR1A, PRKCB, CASP10, ACSL5, PKD1L1, MC1R, DRD4, OR6C3,
ATP7A, PRRG2, RIPK2, OR5K3, ATP8B4, GPR62, RHOJ, CORO1A, GPR146, ANKH, OR5L2, TMEM150B, STXBP2, XG, JAM2, SNX11, DSTYK, PRRG4, FCHSD2, PLVAP, ERMN, CLDN4, PTPRJ, CCR1, PPFIA1,
CACNA2D4, GPR82, CLTCL1, SCN3B, TM7SF3, TTYH3, SPRR1B, BAG4, PFKM, TMEM11, GPBAR1, RAB22A, THSD7A, PIGY, IL4I1, STOM, NDUFAB1, NPC1L1, GPR61, TARM1, CTNS, NDRG1, SLC25A13, ZNF804A, TMEM131L,
PKD1L3, CLASP1, LGR5, RHAG, CLCN2, BACE1, AP1S2, RAP2A, NOTCH3, CSNK1D, TMEM98, SLC43A3, CASR, SLC39A14, HLA-DRA, HTR5A, OR10R2, PIGR, DUOXA1, IFITM5, SGK1, STX7, CHORDC1, ORAI3, NLRP10,
GPR31, MELTF, PRMT8, MSANTD3-TMEFF1, OR6C74, OR8A1, KCNK18, JADE1, TRPM3, OR6N2, FAT1, SLC9B2, ADAMTSL5, PRKAR2A, CMKLR2, SH2B2, CNGB3, CABP1, RTN4, PLCB4, MAG, PLP1, AKR1C1, OR6C75, OR8K1,
OR8G5, MCF2L, ZDHHC21, GZMA, MGST2, MMP17, OR10Z1, TRPC6, AVPR1B, CD177, ENTPD1, AAMP, OR5B2, OSBPL8, LSP1, ENPP7, TLCD2, TULP1, SLC39A8, ABHD17A, FGFRL1, DKK1, ECSCR, ADRA1B, OR9Q2,
HCAR2, CYTIP, ABHD2, PTPN4, OR5M8, UNC93A, PTPRT, MARK1, RAPGEF6, SLC40A1, TBC1D10C, GNRHR, SLC26A9, CBLIF, IHH, KAZN, GRM4, TMEM198, SYNE1, GLRB, PDPK1, ANXA3, FCRL6, ENPP3, ABCA3,
EPPK1, OR8H3, SMIM1, KCNK12, CD19, IFNAR2, SLC30A2, SLC26A3, SKAP2, P2RX5, FSD1, OR6C68, PARVB, GGT5, P4HB, RACK1, HTR2B, CYBB, FAM110C, FLVCR1, TSC22D1, SLC44A5, WASHC2C, ADIPOR2, TAAR6,
CLEC12A, TTC7B, TSPAN5, PRKCD, TMEM87A, GPR4, SPRR4, ATP9A, NECTIN1, STX6, LRRC8E, LAMP1, MIGA1, CAVIN3, FFAR4, TGM4, HTR4, TMEM233, OR8D2, NPHS1, DLC1, ANLN, PPP2R1A, ANKRD13D, ARL4D,
ADTRP, SOCS6, GLMN, CUL1, AQP2, KERA, XPR1, EIF4A1, SLC20A1, CLCN1, PLA2R1, LAPTM4B, NFASC, TMEM127, OR5B3, INPP5A, OR8K5, NME2, OR14C36, ILDR1, DRD3, CLRN1, SERPINA5, OR5AU1
